Organism: Macaca mulatta
Source: Gene Ontology annotations
Aspect: molecular function
Evidence codes: IBA biological aspect of ancestor; IEA electronic annotation

Genes annotated directly (1):
- FUOM (fucose mutarotase): enables, IBA; IEA

Genes annotated directly: enables, IEA (4):
GALM, GLCE, GNE, RPE

Further genes annotated to more specific terms (6):
RENBP, GPI, GFUS, DSEL, GALE, DSE

GO term: racemase and epimerase activity, acting on carbohydrates and derivatives
Catalysis of a reaction that alters the configuration of one or more chiral centers in a carbohydrate molecule.
Identifier: GO:0016857
Parent terms: is a racemase and epimerase activity
Child terms with annotated genes: UDP-N-acetylglucosamine 4-epimerase activity (1); UDP-glucose 4-epimerase activity (1); aldose 1-epimerase activity (1); D-ribulose-phosphate 3-epimerase activity (1); UDP-N-acetylglucosamine 2-epimerase activity (1); L-fucose mutarotase activity (1); heparosan-N-sulfate-glucuronate 5-epimerase activity (1); chondroitin-glucuronate 5-epimerase activity (2); GDP-mannose 3,5-epimerase activity (1); glucose-6-phosphate 1-epimerase activity (1); N-acylglucosamine 2-epimerase activity (1)
